Organism: Mus musculus
Source: Mouse Genome Informatics, Mammalian Phenotype annotations of single-gene genotypes

Genes whose perturbation gives this phenotype (1):
- Phex (phosphate regulating endopeptidase homolog, X-linked): Phex<Pug>/Y PMID:17710565

Phenotype: decreased chondrocyte apoptosis
reduced number of chondrocytes undergoing programmed cell death
Identifier: MP:0014104
Synonyms: decreased cartilage cell apoptosis; decreased chondrocyte cell apoptosis
Parent terms: is a decreased apoptosis; is a abnormal chondrocyte apoptosis
